ZNF71 (zinc finger protein 71)
Homo sapiens, ChEA3 tissue library, pancreas

Content: genes co-expressed with the factor in samples of this tissue

Co-expressed genes (300):
ZNF649, ZNF48, STX3, SNX30, AKIRIN1, ZBTB39, ZIK1, ZCCHC3, ZNF134, USP22, KANSL2, PSPC1, TLK2, LRRC47, WASF3, ZNF614, PCDHB5, NUAK1, ZNF35, PCDHB2, SEC13, SMARCE1, HIC2, TRIM35, N4BP2,
ZSCAN2, ZNF329, CERS4, RBM15B, ZNF286A, KDM6A, ABHD17B, CAMSAP1, GID8, COL4A6, RNF41, B3GALT1, KLHL7, HSF2, ZNF197, ZNF263, PPP3CC, FAM169A, ETNK2, NLGN4X, SEC22C, WTAP, RP11-497H16.5, CRY1, RP11-382A20.3,
SCUBE3, ZNF689, FAM53C, ADAMTS16, PAIP1, PTBP2, CTD-3138B18.4, PCDHGB4, CASP3, R3HCC1, CAMK2D, MOAP1, ITPRID1, ZRANB1, FOXO3B, ZNF518B, TRIM24, ZNF622, MAPK6, ARL5B, SMARCAD1, CSRP2, RIMBP3C, SMAD5, IREB2,
ZNF639, CDH6, EPHB1, VPS33A, SOX11, COL26A1, IGF2BP1, CDH2, CLDN6, H4C5, H2BC4, CECR2, ADGRL3, SCAF8, ZNF516, CNOT7, VPS37D, SPATA7, CCDC8, GPATCH3, PPP4R2, FZD5, PRKRA, ZNF776, PHTF1,
LRIG3, LANCL2, SP3, ZNF3, ARL5A, BCL7A, SPMIP5, ZNF699, SLC25A38, ALS2, CDC14A, ACTR1A, ZNF418, TUBB3, C3orf38, ARPP19, MIB1, CTD-2666L21.1, LRRC41, USP46, DNAJB5, MCPH1, DUSP15, TDG, CASTOR2,
RAP2A, CBX2, VPS18, IFT57, TRO, SORCS3, OTX2, BRF2, PET117, MEX3C, ADGRV1, LIN28A, ZNF597, PCDHA10, KEL, APELA, ZNF570, DYNC1LI1, LAMA1, ZDBF2, ZFR2, ZNF543, ZBTB10, RARS2, CTNND2,
ITM2C, COL4A5, RP11-307N16.6, HUNK, SMU1, MACROH2A2, TUBB2B, AC104131.1, ZNF287, SMARCB1, CADM4, MFF, SBK1, ZNF79, ZNF711, ZNF773, ZNF627, FBN3, TMED3, ALKBH5, DNAJA2, CKAP4, TUBA1A, TULP4, PCDHA7,
ELAPOR2, SLC2A14, RASGEF1B, MEX3A, TMEM167A, SLC35B1, RP11-613M10.8, RAPGEF2, AMOT, DPY19L3, ZNF124, ZNF821, GUCY1A2, VMA12, GLYATL1, KCNH5, RAB11FIP4, HNRNPDL, DPYSL4, HIGD1A, ZSCAN12, ZNF813, ZSCAN25, GABRA2, SINHCAF,
KPNA3, NEU1, PCDHGA11, CAND2, ALPK3, ABHD13, FAM32A, ZKSCAN2, STARD3NL, HTR1E, C16orf96, TGFBRAP1, RBMX, RAD23B, VAPA, CCNJ, ZNF564, BZW1P2, DIPK2A, LIN28B, CDKN2AIP, ZNF606, ZNF256, PTPN5, ACP1,
GLDC, SLC2A8, H4C1, MAGED4, EAF1, POMGNT2, EIF5, HAPSTR1, MEX3B, PLEKHM3, IFT52, ANOS1, ZFP42, CHIC2, WDR33, TMEM231, ISCA1, PCDHB8, MAP2K4, ZNF451, DENND2A, TP53INP1, CAVIN4, RAB33B, JPH3,
RBM12, MACROH2A1, ARID3A, MVB12B, H2BC8, RAB5A, ZNF24, ZNF140, S1PR3, ADGRF2P, UFM1, NRBF2, AFF2, ZNF229, SBDSP1, H4C14, RP4-800M22.1, FAM168B, HACD3, HLA-DPB2, TET1, GREB1, LRRC43, KLHL24, PSMD7,
SP4, PARD6G, TP53RK, DIS3, H3-3B, JARID2, PITHD1, TRIM71, FIP1L1, APBB1, ZNF304, UBE2G1, DCAF16, ZNF738, SETMAR, SAMD8, ARID3B, NEK10, VCP, CLDN19, FRAS1, PRAMEF19, SLC9D1, ZNF136, CUX2
